microRNA set: Alkbh1
Species: Mus musculus
Database: miEAA, miRTarBase mature

microRNAs (18):
- mmu-miR-511-3p
- mmu-miR-3473c
- mmu-miR-6908-3p
- mmu-miR-466o-5p
- mmu-miR-297c-5p
- mmu-miR-467f
- mmu-miR-329-3p
- mmu-miR-466q
- mmu-miR-669c-3p
- mmu-miR-466i-3p
- mmu-miR-1942
- mmu-miR-362-3p
- mmu-miR-297a-5p
- mmu-miR-466c-5p
- mmu-miR-343
- mmu-miR-466f-3p
- mmu-miR-297b-5p
- mmu-miR-466b-5p
